Organism: Rattus norvegicus
Source: Rat Genome Database disease ontology annotations
Evidence codes: ISO sequence orthology

Genes annotated directly (6):
- Grik2 (glutamate ionotropic receptor kainate type subunit 2): ISO from CTD PMID:19295509
- Gria3 (glutamate ionotropic receptor AMPA type subunit 3): ISO from CTD PMID:19295509
- Prl (prolactin): ISO from CTD PMID:15829128
- Gria1 (glutamate ionotropic receptor AMPA type subunit 1): ISO from CTD PMID:19295509
- Cyp17a1 (cytochrome P450, family 17, subfamily a, polypeptide 1): ISO from CTD PMID:15890676
- Cyp2d4 (cytochrome P450, family 2, subfamily d, polypeptide 4): ISO from CTD PMID:12378847

Further genes annotated to more specific terms (2):
Bdnf, Tph2

Disease: sexual health disorder
A disease of mental health that involves the impairment in normal sexual functioning.
Identifier: DOID:0060043
Synonyms: frigidity; Orgasmic Disorder; orgasmic disorders; Sexual Arousal Disorder; Sexual Arousal Disorders; sexual aversion disorder
Parent terms: is a disease of mental health
Child terms with annotated genes: psychosexual disorder (2)
